# EFNA3

Organism: Homo sapiens
Source: Harmonizome dataset Pathway Commons Protein-Protein Interactions
Set type: interacting protein
Association: protein-protein associations from low-throughput or high-throughput protein-protein interaction data
Measurement: association by data aggregation

ephrin-A3. This gene encodes a member of the ephrin (EPH) family. The ephrins and EPH-related receptors comprise the largest subfamily of receptor protein-tyrosine kinases and have been implicated in mediating developmental events, especially in the nervous system and in erythropoiesis. Based on their structures and sequence relationships, ephrins are divided into the ephrin-A (EFNA) class, which are anchored to the membrane by a glycosylphosphatidylinositol linkage, and the ephrin-B (EFNB) class, which are transmembrane proteins. This gene encodes an EFNA class ephrin. [provided by RefSeq, Jul 2008] (NCBI Entrez Gene Database, 1944)

Genes (17):
- PLCG1 (phospholipase C gamma 1)
- EPHA7 (EPH receptor A7)
- EPHA8 (EPH receptor A8)
- EPHA6 (EPH receptor A6)
- EPHA2 (EPH receptor A2)
- ADAM10 (ADAM metallopeptidase domain 10)
- RHOA (ras homolog family member A)
- VAV3 (vav guanine nucleotide exchange factor 3)
- EPHA3 (EPH receptor A3)
- VAV2 (vav guanine nucleotide exchange factor 2)
- EPHA10 (EPH receptor A10)
- PRSS23 (serine protease 23)
- NGEF (neuronal guanine nucleotide exchange factor)
- RAC1 (Rac family small GTPase 1)
- EPHA1 (EPH receptor A1)
- EPHA4 (EPH receptor A4)
- EPHA5 (EPH receptor A5)

Link: http://www.ncbi.nlm.nih.gov/gene/1944
